Organism: Sus scrofa
Source: Gene Ontology annotations
Aspect: biological process
Evidence codes: IEA electronic annotation

Genes annotated directly (2):
- APCS (amyloid P component, serum): involved in, IEA
- MBL2 (mannose binding lectin 2): involved in, IEA

Further genes annotated to more specific terms (45):
A0A287A3I4, A0A5G2QA15, A0A8D1IP51, AICDA, ARK2N, BANF1, CH25H, FAM111A, HEXIM1, HMGA2, HMOX1, HMOX2, IFIH1, IFIT5, IFITM1, IFNB1, ILF3, ISG15, ISG20, LARP7, LOC100519082, LOC100626247, LOC102161418, MAVS, MX1,
N4BP1, OAS1, OAS2, OASL, PLSCR1, PPIA, PROX1, PTX3, RNASEL, RSAD2, SHFL, SLPI, SRPK1, TNF, TRIM15, TRIM27, TRIM6, UBP1, ZC3HAV1, ZNFX1

GO term: negative regulation of viral process
Any process that stops, prevents, or reduces the frequency, rate or extent of a multi-organism process in which a virus is a participant.
Identifier: GO:0048525
Parent terms: is a negative regulation of biological process; is a regulation of viral process
Regulates: negatively regulates viral process
Child terms with annotated genes: negative regulation of viral transcription (4); negative regulation by host of viral glycoprotein metabolic process (2); negative regulation of viral genome replication (34); negative regulation of viral life cycle (6); negative regulation of fusion of virus membrane with host plasma membrane (1)
